Relations of Homo sapiens KMT2C in curated interaction databases, through Pathway Commons

KMT2C interacts with ACTB (DIP) [PMID 19047629, 19433796]; AK1 (IntAct/BioGRID) [PMID 17353931]; APPL2 (IntAct/BioGRID) [PMID 25814554]; AR (BioGRID) [PMID 35785414]; ASCL2 (BioGRID) [PMID 12482968]; ASH2L (IntAct/DIP/BioGRID/HPRD) [PMID 12482968, 17500065, 19047629, 19136632, 19433796, 20305087 and 10 more]; ASXL1 (BioGRID) [PMID 29785026]; ASXL2 (BioGRID) [PMID 29785026]; ASXL3 (BioGRID) [PMID 29785026]; ATN1 (BioGRID) [PMID 24981860]; BAP1 (BioGRID) [PMID 29785026]; BOD1L1 (BioGRID) [PMID 24981860]; BUB3 (BioGRID) [PMID 24981860]; CALR (IntAct/BioGRID) [PMID 30021884]; CDC73 (IntAct/DIP/BioGRID) [PMID 19136632]; CLPB (IntAct/BioGRID) [PMID 30021884]; CPSF1 (DIP) [PMID 19136632]; CPSF2 (DIP) [PMID 19136632]; CSTF2 (DIP) [PMID 19136632]; CSTF3 (DIP) [PMID 19136632]; CTR9 (DIP) [PMID 19136632]; CUL3 (BioGRID) [PMID 35563538]; CXXC1 (BioGRID) [PMID 24981860]; DPY30 (IntAct/DIP/BioGRID) [PMID 19047629, 24981860, 26324722, 31485071]; DYNLL1 (BioGRID) [PMID 33961781, 35271311].
KMT2C interacts with DYNLL2 (BioGRID) [PMID 33961781, 35271311]; ELAVL1 (BioGRID) [PMID 19322201]; ELF5 (IntAct/BioGRID) [PMID 35140242]; EN1 (IntAct/BioGRID) [PMID 35140242]; ERG (IntAct/BioGRID) [PMID 35140242]; ERP44 (IntAct/BioGRID) [PMID 26496610]; ESR1 (IntAct/BioGRID) [PMID 31527615]; ESR2 (BioGRID) [PMID 29509190]; EZH2 (BioGRID) [PMID 27634302]; FEV (IntAct/BioGRID) [PMID 35140242]; FIP1L1 (DIP) [PMID 19136632]; FOS (IntAct/BioGRID) [PMID 35140242]; FOXA1 (BioGRID) [PMID 27926873]; FOXI1 (IntAct/BioGRID) [PMID 35140242]; FOXL1 (IntAct/BioGRID) [PMID 35140242]; GATA2 (IntAct/BioGRID) [PMID 35140242]; GCM1 (IntAct/BioGRID) [PMID 35140242]; GRHL1 (IntAct) [PMID 35013237]; H3-3A (BioGRID) [PMID 17403666]; H3-3B (BioGRID) [PMID 17403666]; H3-4 (BioGRID) [PMID 26324722]; H3C1 (BioGRID) [PMID 23870121]; H3C10 (BioGRID) [PMID 23870121]; H3C11 (BioGRID) [PMID 23870121]; H3C12 (BioGRID) [PMID 23870121].
KMT2C interacts with H3C13 (BioGRID) [PMID 12482968, 22266653]; H3C14 (BioGRID) [PMID 12482968, 22266653]; H3C15 (BioGRID) [PMID 12482968, 22266653]; H3C2 (BioGRID) [PMID 23870121]; H3C3 (BioGRID) [PMID 23870121]; H3C4 (BioGRID) [PMID 23870121]; H3C6 (BioGRID) [PMID 23870121]; H3C7 (BioGRID) [PMID 23870121]; H3C8 (BioGRID) [PMID 23870121]; H4C1 (BioGRID) [PMID 30604749, 30804502, 31127101]; H4C11 (BioGRID) [PMID 30604749, 30804502, 31127101]; H4C12 (BioGRID) [PMID 30604749, 30804502, 31127101]; H4C13 (BioGRID) [PMID 30604749, 30804502, 31127101]; H4C14 (BioGRID) [PMID 30604749, 30804502, 31127101]; H4C15 (BioGRID) [PMID 30604749, 30804502, 31127101]; H4C16 (BioGRID) [PMID 30604749, 30804502, 31127101]; H4C2 (BioGRID) [PMID 30604749, 30804502, 31127101]; H4C3 (BioGRID) [PMID 30604749, 30804502, 31127101]; H4C4 (BioGRID) [PMID 30604749, 30804502, 31127101]; H4C5 (BioGRID) [PMID 30604749, 30804502, 31127101]; H4C6 (BioGRID) [PMID 30604749, 30804502, 31127101]; H4C8 (BioGRID) [PMID 30604749, 30804502, 31127101]; H4C9 (BioGRID) [PMID 30604749, 30804502, 31127101]; HAX1 (BioGRID) [PMID 29785026]; HCFC1 (BioGRID) [PMID 24981860].
KMT2C interacts with HCFC2 (BioGRID) [PMID 24981860]; HEXIM1 (HPRD) [PMID 17500065]; HNF1A (IntAct/BioGRID) [PMID 35140242]; HNF1B (IntAct/BioGRID) [PMID 35140242]; HNF4A (IntAct/BioGRID) [PMID 35140242]; HNRNPL (BioGRID) [PMID 28611215]; IRF4 (IntAct/BioGRID) [PMID 35140242]; JUN (IntAct/BioGRID) [PMID 20936779]; KANSL3 (BioGRID) [PMID 24981860]; KAT6A (BioGRID) [PMID 29785026]; KDM1B (BioGRID) [PMID 29785026]; KDM4B (BioGRID) [PMID 21502505]; KDM6A (IntAct/DIP/BioGRID) [PMID 17761849, 19047629, 19433796, 24981860, 29785026]; KLF15 (IntAct/BioGRID) [PMID 35140242]; KLF4 (IntAct/BioGRID) [PMID 35140242]; KLF5 (IntAct/BioGRID) [PMID 35140242]; KMT2A (BioGRID) [PMID 24981860]; KMT2B (DIP/BioGRID/HPRD) [PMID 17500065, 19047629, 19433796, 24981860]; KMT2D (BioGRID/HPRD) [PMID 12482968, 24981860]; LEO1 (DIP) [PMID 19136632]; LHX1 (IntAct/BioGRID) [PMID 35140242]; LHX2 (IntAct/BioGRID) [PMID 35140242]; LHX3 (IntAct/BioGRID) [PMID 35140242]; LHX4 (IntAct/BioGRID) [PMID 35140242]; MAPK14 (IntAct/BioGRID) [PMID 20936779].
KMT2C interacts with MEN1 (BioGRID) [PMID 24981860]; MTNR1B (IntAct/BioGRID) [PMID 26514267]; MYOD1 (IntAct/BioGRID) [PMID 35140242]; NCOA6 (IntAct/DIP/BioGRID/HPRD) [PMID 12482968, 17021013, 17500065, 19047629, 19433796, 23870121 and 1 more]; NFIB (IntAct/BioGRID) [PMID 35140242]; NFIX (IntAct/BioGRID) [PMID 35140242]; NUP35 (BioGRID) [PMID 32344865]; OGT (BioGRID) [PMID 29785026]; PABPC1 (IntAct/BioGRID) [PMID 30021884]; PAGR1 (IntAct/BioGRID/HPRD) [PMID 17500065, 23508102, 24981860]; PAX2 (IntAct/BioGRID) [PMID 35140242]; PAX6 (IntAct/BioGRID) [PMID 35140242]; PAX7 (IntAct/BioGRID) [PMID 35140242]; PAX8 (IntAct/BioGRID) [PMID 35140242]; PAX9 (IntAct/BioGRID) [PMID 35140242]; PAXIP1 (IntAct/DIP/BioGRID/HPRD) [PMID 17500065, 17925232, 19047629, 19433796, 24981860]; PHF20 (BioGRID) [PMID 24981860]; PHF20L1 (BioGRID) [PMID 24981860]; PIGR (BioGRID) [PMID 34638806]; PPARG (IntAct/BioGRID) [PMID 35140242]; PRKN (BioGRID) [PMID 35256949, 35509820]; PRNP (BioGRID) [PMID 36543142]; RBBP5 (IntAct/DIP/BioGRID/HPRD) [PMID 12482968, 17500065, 19047629, 19136632, 19433796, 23508102 and 9 more]; RING1 (IntAct/BioGRID) [PMID 27705803]; RNF123 (BioGRID) [PMID 29676528].
KMT2C interacts with RPS27A (IntAct) [PMID 31485071]; SETD1A (BioGRID) [PMID 24981860]; SETD1B (BioGRID) [PMID 24981860]; SMAD2 (BioGRID) [PMID 27703004]; SMARCB1 (BioGRID) [PMID 19221051]; SOX17 (IntAct/BioGRID) [PMID 35140242]; SOX2 (IntAct/BioGRID) [PMID 35140242]; SOX7 (IntAct) [PMID 35016035]; SOX9 (IntAct/BioGRID) [PMID 35140242]; SP7 (IntAct/BioGRID) [PMID 35140242]; SYMPK (DIP) [PMID 19136632]; TBR1 (IntAct/BioGRID) [PMID 35140242]; TBXT (IntAct/BioGRID) [PMID 35140242]; TCOF1 (IntAct/BioGRID) [PMID 30021884]; TEAD1 (IntAct/BioGRID) [PMID 35140242]; TIPARP (BioGRID) [PMID 35439318]; TLX1 (IntAct/BioGRID) [PMID 35140242]; TLX2 (IntAct/BioGRID) [PMID 35140242]; TLX3 (IntAct/BioGRID) [PMID 35140242]; TNRC6A (BioGRID) [PMID 28813667]; TOP3B (BioGRID) [PMID 35748872]; TP53 (IntAct/DIP) [PMID 19433796]; TP53BP1 (DIP) [PMID 19433796]; TRIM25 (BioGRID) [PMID 29117863]; TSC22D1 (IntAct/BioGRID) [PMID 21900206].
KMT2C interacts with TUBA4A (HPRD) [PMID 12482968]; TUBB (HPRD) [PMID 12482968]; UTY (IntAct/DIP/BioGRID) [PMID 19047629, 19433796, 24981860]; VIRMA (BioGRID) [PMID 29507755]; VPS45 (HPRD) [PMID 17500065]; WDR5 (IntAct/DIP/BioGRID) [PMID 17500065, 19047629, 19433796, 22266653, 22665483, 24981860 and 7 more]; WDR82 (BioGRID) [PMID 20516061]; WLS (IntAct) [PMID 28734904]; YTHDC1 (BioGRID) [PMID 34048709].
KMT2C is affected by zinc(2+) (IntAct) [PMID 14681455, 17500065, 22266653, 23508102, 25998713, 26886794 and 1 more].
KMT2C is in a complex with ASH2L (IntAct/CORUM) [PMID 12482968, 14681455, 17500065, 17761849, 22266653, 23508102 and 3 more]; DPY30 (IntAct/CORUM) [PMID 14681455, 17500065, 22266653, 23508102, 25998713, 26886794 and 1 more]; KDM6A (IntAct/CORUM) [PMID 14681455, 17500065, 17761849, 22266653, 23508102, 25998713 and 2 more]; KMT2B (CORUM) [PMID 17500065]; KMT2D (CORUM) [PMID 12482968, 17761849]; N4BP2 (CORUM) [PMID 17761849]; NCOA6 (IntAct/CORUM) [PMID 12482968, 14681455, 17500065, 17761849, 22266653, 23508102 and 3 more]; PAGR1 (IntAct/CORUM) [PMID 14681455, 17500065, 22266653, 23508102, 25998713, 26886794 and 1 more]; PAXIP1 (IntAct/CORUM) [PMID 14681455, 17500065, 17761849, 22266653, 23508102, 25998713 and 2 more]; PPP6R3 (CORUM) [PMID 17761849]; PROSER1 (CORUM) [PMID 17761849]; RBBP5 (IntAct/CORUM) [PMID 12482968, 14681455, 17500065, 17761849, 22266653, 23508102 and 3 more]; TUBA4A (CORUM) [PMID 12482968]; TUBB (CORUM) [PMID 12482968]; WDR5 (IntAct/CORUM) [PMID 14681455, 17500065, 17761849, 22266653, 23508102, 25998713 and 2 more]; ZNF281 (CORUM) [PMID 17761849].